Gene list: SW579 THYROID
Species: Homo sapiens
Database: Enrichr library Cancer Cell Line Encyclopedia
Set type: genes highly expressed in a cancer cell line relative to other lines
Resource: https://portals.broadinstitute.org/ccle/home

Genes (102):
ADAMTS14, AIMP2, APCDD1L, ASPN, BGN, BRD4, CCN4, CHMP6, CNIH3, COL15A1, COL6A1, COLEC12, COX7A1, CPXM2, CXCL12, CYP27C1, CYTL1, DCAF15, DPT, ECSCR, ELOF1, EMILIN1, EN1, EXOC1, FBLN5,
FBXL18, FCN2, FIP1L1, FOXC2, FOXG1, FZD8, GADD45GIP1, GDF5, GET3, GLIS1, GREM1, HHIP, HIC1, HSPB6, HTR1F, HTRA3, INTS1, INTS15, ISLR, ISLR2, ITGA11, LOC100292680, LOC100505491, LOC100505806, LOC100506385,
LOC100507257, LOC100507642, LOC149773, LOC283143, LOC283731, LRRC15, MAD1L1, MEG3, MFAP4, MMP14, MRGPRF, MXRA8, NGF, NKD2, NTRK3, OLFML3, PDGFRA, PLAC9, PLPPR2, PRKACA, PRKCSH, PRRX1, RAD23A, RNF216, SCFD2,
SLC14A1, SLC6A9, SMG6, SNAI1, SNED1, SRP72, SYDE1, TAC1, THY1, TMEM119, TMEM132B, TMEM204, TMEM255B, TRIR, TTYH3, TWIST2, VAT1L, VEPH1, WDR83OS, WIPI2, WIZ, WNT5B, ZC3H7B, ZFP64, ZNF358,
ZNF575, ZNF653
